Organism: Schizosaccharomyces pombe
Source: PomBase single-locus phenotype annotations

Genes whose perturbation gives this phenotype (16):
- pir2 (C2H2-type zinc finger domain-containing protein): pir2-1 (amino_acid_mutation, Not assayed or wild type, Other) PMID:26942678
- dcr1 (dicer): dcr1delta (deletion, Chromatin immunoprecipitation experiment) PMID:17948055
- cut4 (anaphase-promoting complex platform subcomplex scaffold subunit Apc1): cut4- (unknown, Not assayed or wild type, Chromatin immunoprecipitation experiment) PMID:19117951
- seb1 (poly(A)site selection protein Seb1): seb1-1 (nucleotide_mutation, Not assayed or wild type, Chromatin immunoprecipitation experiment) PMID:24013500
- clr1 (SHREC complex intermodule linker subunit Clr1): clr1delta (deletion, Chromatin immunoprecipitation experiment) PMID:24013500
- nuc2 (anaphase-promoting complex TPR lobe subcomplex subunit Apc3): nuc2- (unknown, Not assayed or wild type, Chromatin immunoprecipitation experiment) PMID:19117951
- pds5 (sister chromatid cohesion factor Pds5): pds5delta (deletion, Chromatin immunoprecipitation experiment) PMID:31278118
- swi6 (heterochromatin (HP1) family chromodomain protein Swi6): swi6delta (deletion, Chromatin immunoprecipitation experiment) PMID:19117951
- lem2 (LEM domain nuclear inner membrane protein Heh1/Lem2): lem2delta (deletion, Chromatin immunoprecipitation experiment) PMID:27451393
- dri1 (RNA-binding protein involved in heterochromatin assembly Dri1): dri1delta (deletion, Chromatin immunoprecipitation experiment) PMID:33693625
- lid2 (Lid2 complex histone demethylase subunit Lid2): lid2-phd3delta (partial_amino_acid_deletion, Not assayed or wild type, cell growth assay) PMID:18957202; lid2-phd2delta (partial_amino_acid_deletion, Not assayed or wild type, cell growth assay) PMID:18957202
- epe1 (Jmjc domain-containing protein Epe1): epe1+ (wild_type, Overexpression, Chromatin immunoprecipitation experiment) PMID:16762840
- hsp90 (Hsp90 chaperone): hsp-tev-2 (fusion_or_chimera, Not assayed or wild type, reporter gene assay) PMID:32499408
- cut9 (anaphase-promoting complex TPR lobe subcomplex subunit Cut9/Apc6): cut9-665 (amino_acid_mutation, Not assayed or wild type, Chromatin immunoprecipitation experiment) PMID:19117951
- clr3 (class 2 histone deacetylase Clr3): clr3delta (deletion, Chromatin immunoprecipitation experiment) PMID:24013500
- nur1 (protein nur1): nur1delta (deletion, Chromatin immunoprecipitation experiment) PMID:27451393

Further genes annotated to more specific terms (27):
ago1, arb1, arb2, chp1, cid14, cid16, clr4, cul4, dsh1, ers1, hht3, hsp104, lsd1, lsd2, mas5, prp16, rdp1, rpb1, rpb2, rrp6, set3, sgf73, SPOM_SPAC4H3.06, spt6, stc1,
tas3, tls1

Phenotype: decreased histone H3-K9 dimethylation at centromere during vegetative growth
A cellular process phenotype observed in the vegetative growth phase of the life cycle in which the dimethylation of lysine at position 9 of histone H3 in centromeric regions occurs to a lower extent than normal.
Identifier: FYPO:0000877
Synonyms: decreased centromeric histone H3-K9 dimethylation during vegetative growth; decreased histone H3 K9 dimethylation at centromere during vegetative growth; decreased histone H3K9 dimethylation at centromere during vegetative growth; decreased histone H3K9me2 at centromere during vegetative growth; decreased histone lysine H3 K9 dimethylation at centromere during vegetative growth; reduced histone H3-K9 dimethylation at centromere during vegetative growth
Parent terms: is a abnormal histone H3-K9 dimethylation at centromere during vegetative growth; is a decreased histone H3-K9 dimethylation during vegetative growth
Child terms with annotated genes: decreased histone H3-K9 dimethylation at centromere inner repeat during vegetative growth (4); decreased histone H3-K9 dimethylation at centromere outer repeat during vegetative growth (31)
